Organism: Homo sapiens
Source: Harmonizome dataset HMDB Metabolites of Enzymes
Set type: metabolite
Association: protein-metabolite associations by manual literature curation
Measurement: association by literature curation

Genes (34):
- CPT2 (carnitine palmitoyltransferase 2)
- LIPF (lipase F, gastric type)
- CD36 (CD36 molecule (CD36 blood group))
- APOC3 (apolipoprotein C3)
- MOGAT3 (monoacylglycerol O-acyltransferase 3)
- CES1 (carboxylesterase 1)
- APOA4 (apolipoprotein A4)
- PNPLA3 (patatin like domain 3, 1-acylglycerol-3-phosphate O-acyltransferase)
- PLB1 (phospholipase B1)
- CPT1A (carnitine palmitoyltransferase 1A)
- DGAT1 (diacylglycerol O-acyltransferase 1)
- CEL (carboxyl ester lipase)
- CETP (cholesteryl ester transfer protein)
- PNPLA4 (patatin like domain 4, phospholipase and triacylglycerol lipase)
- MGLL (monoglyceride lipase)
- SLC27A1 (solute carrier family 27 member 1)
- APOE (apolipoprotein E)
- DGAT2 (diacylglycerol O-acyltransferase 2)
- CPT1B (carnitine palmitoyltransferase 1B)
- LIPG (lipase G, endothelial type)
- MOGAT1 (monoacylglycerol O-acyltransferase 1)
- LIPA (lipase A, lysosomal acid type)
- P4HB (prolyl 4-hydroxylase subunit beta)
- APOA1 (apolipoprotein A1)
- APOB (apolipoprotein B)
- MTTP (microsomal triglyceride transfer protein)
- PNLIP (pancreatic lipase)
- APOA5 (apolipoprotein A5)
- PNLIPRP1 (pancreatic lipase related protein 1)
- LIPC (lipase C, hepatic type)
- LPL (lipoprotein lipase)
- PNLIPRP2 (pancreatic lipase related protein 2 (gene/pseudogene))
- LIPE (lipase E, hormone sensitive type)
- MOGAT2 (monoacylglycerol O-acyltransferase 2)

Set: TG(18:1(11Z)/22:6(4Z,7Z,10Z,13Z,16Z,19Z)/18:2(9Z,12Z))
Link: http://www.hmdb.ca/metabolites/HMDB49666
